Organism: Homo sapiens
Source: miEAA, miRPathDB GO Biological process mature

microRNAs (13):
hsa-miR-125a-5p, hsa-miR-148a-3p, hsa-miR-16-1-3p, hsa-miR-181a-5p, hsa-miR-181c-5p, hsa-miR-200b-3p, hsa-miR-200c-3p, hsa-miR-21-5p, hsa-miR-34a-5p, hsa-miR-365a-3p, hsa-miR-429, hsa-miR-708-5p, hsa-miR-96-5p

microRNA set: programmed cell death involved in cell development
